Organism: Mus musculus
Source: miEAA, GO Annotations indirect mature

microRNAs (29):
- mmu-miR-210-3p
- mmu-miR-34b-5p
- mmu-miR-17-5p
- mmu-miR-466i-5p
- mmu-miR-148a-3p
- mmu-miR-301b-3p
- mmu-miR-344e-3p
- mmu-miR-344d-3p
- mmu-miR-675-3p
- mmu-miR-19b-3p
- mmu-miR-181a-5p
- mmu-miR-466k
- mmu-miR-16-5p
- mmu-miR-15a-5p
- mmu-miR-425-5p
- mmu-miR-669o-3p
- mmu-miR-126a-5p
- mmu-miR-706
- mmu-miR-190a-5p
- mmu-miR-1199-5p
- mmu-miR-669a-3-3p
- mmu-miR-340-5p
- mmu-miR-410-3p
- mmu-miR-1912-3p
- mmu-miR-539-5p
- mmu-miR-466d-5p
- mmu-miR-669a-3p
- mmu-miR-466l-5p
- mmu-miR-134-5p

microRNA set: positive regulation of endothelial cell chemotaxis (GO:2001028)
